# DNAJC21

Organism: Homo sapiens
Source: miEAA, NPInter precursor

microRNAs (3):
hsa-mir-122, hsa-mir-194-2, hsa-mir-206
